Organism: Homo sapiens
Source: Harmonizome dataset Phosphosite Textmining Biological Term Annotations
Set type: biological term
Association: protein-biological term associations by occurrence of biological term in abstracts of publications describing phosphosite on protein
Measurement: association by text-mining

Genes (268):
CHUK, STAT5A, VAV1, MAP9, ATF2, IRF3, RPS6KB1, SKAP1, RPS6, CDC25A, MAP3K5, EIF2B5, PAK1, CEBPB, GATA2, PCBP1, BCL2L1, THEMIS2, BLVRA, AKT1, MAPKAPK2, RAB11FIP3, TGFBR3, MAPK14, PTPN7,
IL22RA1, CBL, IL13RA1, FADD, AIMP1, MAP2K6, OSMR, IRF7, STAT5B, NFE2L2, PLCG1, EZR, H3C1, NINL, CD4, ARHGEF2, LRP6, NUDC, PLEKHG6, MAPK8, NPM1, YY1, CLIP1, HSPB1, RALA,
TLR5, PRC1, PRKRA, EIF4E, TPD52, TWIST1, SMAD9, FOXO1, PHB2, CORO1A, CSF2RB, STAT4, PPARGC1A, SMAD5, NOS2, GAB2, CORO1B, PRKCE, BAG2, CREB1, MPLKIP, FYN, ZAP70, GSK3B, PRKAA1,
USF1, FLNA, CHMP4C, INCENP, DLC1, FBXL2, GCH1, MYH9, DCP1A, TBX21, STMN1, CDKN1B, GORASP1, NDC80, CDCA8, MAPK3, PRKCZ, HNF4A, PTPN11, SORBS3, TP53, H3-3A, CRKL, GFAP, KRT8,
EGFR, ILF3, AURKB, SFPQ, MCM2, IFNGR1, LIFR, CDK2, JAK1, MAP3K3, SDC4, PSTPIP1, ELAVL1, MYBBP1A, NFKB1, CCND2, TAX1BP1, ARHGAP35, FOS, NCF1, ELK1, CENPU, CRMP1, MAPRE3, IKBKB,
TACC3, PTPN6, DNER, KIF23, STAT2, BAD, SIKE1, DNM2, ADD2, LCP2, JAK3, NRIP1, VIM, STAT6, PPP1CA, LIMK2, MAPK10, ZC3H12A, BIRC5, GPI, FBXW7, IFNAR1, PLK1, SIRPA, GAB1,
DAB2, MAP2K1, PPP1R12C, HDAC4, NOTCH2, GMFG, MAP3K14, RB1, PPP1R12A, JAK2, MAP2K3, IRS1, CDK1, IL2RB, SMAD2, IRF5, TACC1, RELA, STAT3, YWHAZ, H3-3B, ZBTB17, CENPA, PBK, CFL1,
DOK2, RDX, PITPNM1, PRKG1, RPA2, HDAC9, NKX3-1, CASP1, GJA1, PRKD2, IL6ST, SMAD1, MAP2K2, JUNB, KIF11, CD200R1, POLR2A, LAT2, MAP3K7, DYRK3, MAZ, DES, SYK, FRK, LEPR,
CHEK2, CSF1R, CCDC124, TJP1, CUL5, TAB1, MSN, PTK2, LIMK1, STAT1, SPHK1, PARP10, SRC, CTNNB1, RACGAP1, EPOR, INSR, MAPK1, CEP55, ESR1, MYL9, MAPKAPK3, CHEK1, ECT2, MAP2K4,
PTPRA, CALD1, SNAP23, DNM1L, NFKBIA, YBX1, RPS6KA1, MTOR, RIPK2, MAPK8IP3, HDAC5, IKBKE, LAT, JUN, LSP1, ATXN10, CD40, RPTOR, MYD88, LYN, IL16, HRAS, OPTN, LATS2, MAP3K2,
LY9, CCR2, GSK3A, CD300LB, VAV3, PPP2CA, PRKD1, ADD1, MYL12B, AURKC, NHERF1, BTK, EIF4EBP1, IFNAR2, MAPK9, MAPKAPK5, ADAM15, MARCKS

Gene list: cytokines
